Streptococcus intermedius B196: curated Gene Ontology annotations
Source: UniProt-GOA
Evidence codes: EXP inferred from experiment

sequence-specific DNA binding (molecular function, GO:0043565)
- SIR_0441 (Lactose phosphotransferase system repressor): enables, EXP PMID:23798532

protein-DNA complex (cellular component, GO:0032993)
- SIR_0441: part of, EXP PMID:23798532
